Organism: Homo sapiens
Source: Enrichr library Rummagene signatures
Set type: gene sets mined from supplementary tables of open-access papers
Resource: https://rummagene.com/

Labelled down (725):
UAP1L1, KIFC2, PMEPA1, GSDMD, FHOD1, MYL9, CD9, ANXA11, GSTO2, BMP2, LBH, TTC39A, CTSC, HHEX, TRAF3IP2, LRRK1, APOC1, FN1, GNA14, KRTCAP3, GIPC3, RAB25, TCIRG1, COL6A2, TNS2,
CBLC, SERHL2, CCDC81, SLC7A8, SYT13, COMTD1, PTGIS, TMEM132D, GRPR, P3H2, UGT3A2, ELK3, PLCG2, KDF1, CARD11, DPPA4, TNFRSF8, MYCT1, PKMYT1, VWF, VRTN, CHP2, SPINT1, FBLN2, TOR4A,
MARVELD2, OVOL2, LRRC8E, PGGHG, COBL, EPHX3, VSNL1, FBXO2, UNC5A, PACSIN3, ANXA2, EHD2, SYT12, PIM2, SLC12A8, KCNE3, ARHGAP40, SLFN11, MYBPC2, CHST4, FGF11, TMEM92, VWDE, PCNX2, GRID2IP,
SSNA1, FXYD5, SEL1L3, LAMC3, DYSF, RAB15, PALM3, SSC4D, PSMB8, TFCP2L1, LEFTY1, AFAP1L1, ZC3HAV1L, PPIC, L1TD1, TPM1, MDN1, CNMD, IHH, GATA4, ARRB1, FAM174B, SHFL, RAB3B, ITGA3,
CFLAR, CACNA2D2, NBEAL2, EPS8L1, TMEM102, MRGPRF, CCDC69, OTOG, PATJ, GRB7, TAGLN2, B3GALT5, TNFSF12-TNFSF13, PARVB, PRR15, NYNRIN, DACT2, ECHDC2, LHFPL4, USHBP1, FLRT2, MAF, COL9A2, MUC3A, COL1A1,
COL8A2, DNMT3B, CDH1, MICA, PLAAT3, ANGPTL4, HSPA2, SOX17, XYLT1, SLC22A23, OAS3, CDH3, MICB, TNNT1, NQO2, CTSZ, B3GNT9, PCYT1B, FAM20C, FGF17, CA11, HAAO, UGP2, CPT1A, SIX3,
SAMHD1, MFAP4, IRF6, OTX2, GATA6, TMCO4, LEFTY2, HSPA12B, ADAM19, PODXL, GSC, ACOXL, ITPR3, KCND2, JADE2, SCNN1A, RARG, LDHA, APOB, CHPF, ARHGEF16, OGDHL, RAP1GAP2, CYB5R2, EIF4E1B,
TMBIM1, C3, NMRAL1, GRIK5, CRYM, PGM1, CLDN6, VAMP8, CCDC88B, JARID2, CPZ, ACOT11, SLC52A3, TRIM54, KSR2, PTH1R, VASH2, THNSL2, RAPGEF3, PDE6G, APOE, TNK1, USP43, B3GNT7, MYOZ3,
M1AP, HPN, SYT6, MYL4, ARHGAP27, RASGRP2, GALNT17, COL1A2, ENTREP1, ITPR2, FIBCD1, SFRP1, GRM4, LCK, HHLA1, CD44, PADI3, OCIAD2, ESRP2, LHX1, CRYBG1, IDO1, SLC4A3, PKP3, HPR,
CDCP1, NLRP7, DENND2C, PFKP, GCNT1, PAQR5, FUT1, TMEM200B, CARMIL2, COX6B2, EOMES, PLXND1, SLC16A3, KRT19, ROR1, HEPH, MYL7, FOXB2, AK4, MAPK13, MYO5C, CA12, MLPH, UTF1, GPC4,
GLB1L3, SERPINB9, DSCAM, STXBP2, RNF43, LARGE2, COLEC12, ARAP3, MYO15B, SLC43A1, NANOGP8, DSG2, GABRB3, ADM, PRSS8, EPHA8, TERF1, ZIC5, MARVELD3, NEK8, GPSM3, CAMSAP3, NLN, SLC9A5, MPP1,
APOA2, CRB3, TSTD1, OLFML2A, PLA2G2A, TNFSF12, BCL11A, ARTN, IGFBP6, AIFM2, ERBB3, LSR, ABHD12B, ANO9, ADAM33, SERPINB6, ALPK3, FLNB, FOXH1, SERPINE2, NTS, GPRIN2, PCDH10, FHIP1A, RRBP1,
TNFAIP2, ESYT3, CYBA, BCL6B, SHISA2, F10, MAP3K21, HLA-DQB2, CDA, CEP170B, MUC4, CCDC141, BMPER, TMEM125, KRT18, SSTR1, A4GALT, ZAP70, ALPG, ARHGAP24, KCNK12, HOOK2, FEZF1, PPP1R1B, PARP14,
VAT1L, IER3, HTR3A, SACK1G, RYR2, SMAGP, GJA1, SHC1, ADAMTS4, GARIN1B, GRHL2, ST14, AGMAT, MUC3B, SH3GL3, THBS2, LLGL2, CAPG, SLC2A3, LGALS1, MFGE8, NANOGP1, FAM20A, TNC, HMOX1,
BDKRB2, ACTA1, HNF4A, RHOD, GUCA1A, GALNT6, NHERF2, PITX2, ERBB4, DIO3, KCP, KDR, ARHGEF19, HAPLN3, OLFML3, ZSCAN10, KIAA0040, RCAN3, FGD5, EVC2, PCDH1, PRDM14, ICOSLG, EPPK1, VASP,
ADPRH, FOXA2, STAT6, ACCS, COL16A1, GUCA1ANB-GUCA1A, SLC2A14, SLC5A9, RET, CPXM2, TC2N, SELENOV, YBX2, S100A14, ARFGEF3, RNF125, CDC42BPG, NFE2, UNC13D, APLNR, PYCARD, LTBR, FST, RIPK4, EME2,
ATP12A, EPCAM, RBM47, ADGRG5, ANKRD24, TAGLN, MIXL1, SPRY4, S100A10, SLC6A6, SEMA6A, SLFN13, NQO1, DOK4, PPL, PRRX1, CRIP3, TUBA1C, PRKAR1B, CDC50B, PACSIN1, EVX1, MEGF10, EDA, SERPINB1,
MFSD6L, CD34, TSGA10IP, SLC17A9, FAM124A, GALNT3, NCR1, LASP1, CYB561, RBPMS2, HAS3, RASL12, LAD1, ZIC2, LZTS1, POU5F1, MMP25, MBP, KCNG3, AGPAT2, EPSTI1, IFITM2, ALDH1A3, TMEM37, STEAP3,
SACK1H, SHANK2, FOXD3, IRS4, HES3, CFAP95, PPFIBP2, THBS1, KRT8, KLF8, FBLIM1, ACAP1, USH1C, HTATIP2, PLPP2, COL9A3, TNFRSF11A, TRNP1, EGFLAM, ACTC1, FZD5, PAPSS2, KCNK6, RHOBTB3, HLA-DQB1,
CD74, ZHX2, AP1M2, COMT, TRIM14, S100A16, PPM1N, PPM1J, FRZB, PROCR, MYORG, CD177, ARHGAP4, SEMA4A, CXCL12, EDIL3, ZNF185, MAGI2, RGL3, CGNL1, PPP1R3B, MYO5B, HAPLN1, TGFB1I1, SPOCD1,
VANGL1, ESRP1, PRKCZ, IFITM1, CAPN1, LAMC2, UNC13A, XKR8, THY1, POLR1G, KRT7, EGFL7, MMP14, ZIC3, HP, RARRES2, COL6A3, SERHL, PAMR1, CBR1, CAPN13, PTPN6, TFAP2C, SCN5A, CLMP,
LHX5, OLFM2, NDRG2, SLC49A3, ARHGEF15, PLEKHG5, TNFRSF12A, PLEKHG4, TPM2, GPX3, SYNE4, RASSF10, CARMIL1, NPPB, SNCB, TBX3, EPHA1, NMRK2, GDF3, S100A11, PHC1, SACK1F, S1PR5, PIK3CD, SMPDL3B,
IFITM3, PIK3R5, LRRN2, CTSV, LDHD, EEF1A2, TENT5B, SH2D4A, TRIML2, CAPN12, PLAC9, POU5F1B, CDK18, IFNLR1, PDZD4, GRID2, HMCN2, ZBTB42, PIP5KL1, SLC16A5, MAP7, NODAL, ZNF488, ECHDC3, SOX10,
TINAGL1, MT2A, CAVIN1, ZDHHC23, NLRP12, HAS2, ETV4, FGFR4, FURIN, MATK, TLE2, PIEZO1, OSBPL10, VIL1, ENG, UBALD1, STC1, APOA1, LDLRAP1, RTKN, WFDC2, PMAIP1, TLE6, CYP2S1, NFIB,
PNPLA5, HTRA3, RHBDF2, CTSL, COL23A1, MROH1, ALS2CL, EGLN3, ATL3, CORO2A, CCDC24, ITPRID1, SCGB3A2, PPARGC1B, RAB17, NLRP2, FLT1, UNC93B1, CCKBR, COL13A1, MYH14, PLEKHG6, PRODH, GRAMD1B, SSH3,
KCNK1, PCDH7, SAMD11, NOS1, BST2, DOCK8, RYR1, KIFC3, TBC1D2, BICDL2, NPR1, IKBKE, VWA2, SPINT2, KEL, ACTN3, SLC38A5, LAMA2, MMP15, ANKRD1, IQSEC2, MMP24, SERINC5, FAR2, HRH2,
ANPEP, ABI3, UGT3A1, MLXIPL, TRIM38, FRAT2, BOK, MATN3, CNTNAP2, DMKN, RIPPLY3, CLDN3, GAL, ETS1, JPH1, HSD11B2, TUBA4A, ANXA2P2, ACACB, ARHGEF5, RIMS4, CGN, RNF135, VILL, RSPO4,
UNC5D, TJP3, AK4P3, TMC6, ADRA2B, IGLON5, HLA-DOA, PHETA2, JAKMIP1, HAND1, TNNC1, GPRC5C, NFE2L3, PLCB2, CAVIN3, OPRD1, TMPRSS2, TBC1D8, FOXA3, MT1X, TRANK1, ALPI, B4GALNT3, RGS5, KLHDC7A,
RAB20, PPP1R13L, AHNAK, PIPOX, GPR160, CLDN7, NANOG, EMILIN2, BRINP1, ZFP42, FOXQ1, RASGEF1A, CER1, SLCO2A1, GPR176, POLR3G, BCL11B, ALPP, GATA3, SDC4, FES, TESMIN, BSPRY, CLDN19, USP2

Gene set: PMC7668206-peerj-08-10075-s002.xlsx-D12 Vs D0 Down-Id
Study: PMC7668206
